NONMMUG004254
Mus musculus, miEAA, NPInter mature

microRNAs (3):
mmu-miR-199a-5p, mmu-miR-199b-5p, mmu-miR-488-3p
